# cell maturation

Organism: Sus scrofa
Source: Gene Ontology annotations
Aspect: biological process
Evidence codes: IEA electronic annotation; ISS sequence or structural similarity

The cellular developmental process, independent of morphogenetic (shape) change, that is required for a specific cell to attain its fully functional state.

Genes annotated directly (1):
- SOX10 (SRY-box transcription factor 10): involved in, ISS

Genes annotated directly: involved in, IEA (4):
AXL, IL21, RFX3, RXRA

Further genes annotated to more specific terms (65):
PABPC1L, RLN2, EDN1, ACRBP, LGI4, CATSPER2, NPPC, C3, PLEK2, SLC26A3, ZBTB7A, BSP1, CATSPERD, TDRD5, NPR2, ANKS1A, SPTBN4, IQCF1, MOS, RND1, CATSPERB, EPHA8, NRCAM, ABHD2, TDRD6,
NEMP1, CATSPER3, B4GALT5, CCR6, SCLT1, ROPN1L, BSPH1, TDRKH, B4GALT6, ZMYND12, TDRD7, SCARF1, SIX3, CNTN2, SMIM45, C1QA, P2RX5, DLG2, YTHDF2, ROPN1, CABYR, SLFN14, CFTR, DEFB4A, SRRM4,
APP, EDNRA, ZAR1, ZAR1L, EFCAB9, CATSPERE, TDRD1, PCSK4, LOC100512212, CATSPERZ, TENT4B, ELSPBP1, TMEM79, ADGRB3, PLD6

Identifier: GO:0048469
Parent terms: is a cellular developmental process; is a anatomical structure maturation; part of cell development
Child terms with annotated genes: oocyte maturation (11); epithelial cell maturation (3); oocyte construction (6); osteoclast maturation (1); platelet maturation (1); neuron maturation (19); erythrocyte maturation (4); sperm capacitation (22)
